Lodder-Merla syndrome type 1 with impaired intellectual development and cardiac arrhythmia
Saccharomyces cerevisiae S288C, Alliance of Genome Resources disease annotations

A syndrome that is characterized by delayed psychomotor development, severe intellectual disability with poor or absent speech, and bradycardia and/or cardiac sinus arrhythmias and that has material basis in homozygous or compound heterozygous mutation in the GNB5 gene on chromosome 15q21.

Identifier: DOID:0081008
Synonyms: GNB5-related intellectual disability-cardiac arrhythmia syndrome; IDDCA; intellectual developmental disorder with cardiac arrhythmia
Parent terms: is a autosomal recessive disease; is a intellectual disability; is a syndrome; is a Cardiac Arrhythmias; is a Psychomotor Disorders
Evidence codes: IEA electronic annotation

Associated genes (1):
- STE4 (G protein subunit beta): implicated via orthology, IEA based on GNB5 (Hsa)
